GO term: post-transcriptional tethering of RNA polymerase II gene DNA at nuclear periphery
Species: Danio rerio
Database: Gene Ontology annotations
Description: The chromosome organization process in which the DNA sequence containing a gene transcribed by RNA polymerase II is maintained in a specific location at the nuclear periphery even after transcription has been repressed.
Identifier: GO:0000973
Synonyms: posttranscriptional tethering of RNA polymerase II gene DNA at nuclear periphery
Parent terms: is a transcription-dependent tethering of RNA polymerase II gene DNA at nuclear periphery
Aspect: biological process
Evidence codes: IBA biological aspect of ancestor

Genes annotated directly (3):
- nup107 (nucleoporin 107): involved in, IBA
- nup98 (nucleoporin 98 and 96 precursor): involved in, IBA
- pcid2 (PCI domain containing 2): involved in, IBA
